positive regulation of JUN kinase activity
Mus musculus, miEAA, miRPathDB GO Biological process mature

microRNAs (1):
- mmu-miR-33-5p
